B cell homeostasis
Rattus norvegicus, Gene Ontology annotations

The process of regulating the proliferation and elimination of B cells such that the total number of B cells within a whole or part of an organism is stable over time in the absence of an outside stimulus.

Identifier: GO:0001782
Synonyms: B lymphocyte homeostasis; B-cell homeostasis; B-lymphocyte homeostasis
Parent terms: is a lymphocyte homeostasis
Child terms with annotated genes: B-1 B cell homeostasis (5)
Aspect: biological process
Evidence codes: IBA biological aspect of ancestor; IEA electronic annotation; ISO sequence orthology; ISS sequence or structural similarity

Genes annotated directly (4):
- Mef2c (myocyte enhancer factor 2C): involved in, ISS; ISO
- Gapt (Grb2-binding adaptor protein, transmembrane): acts upstream of or within, ISO | involved in, IBA
- Camlg (calcium modulating ligand): involved in, ISS; ISO
- Lyn (LYN proto-oncogene, Src family tyrosine kinase): involved in, ISS; ISO

Genes annotated directly: acts upstream of or within, ISO | involved in, IEA (4):
- Rc3h1 (ring finger and CCCH-type domains 1)
- Rc3h2 (ring finger and CCCH-type domains 2)
- Sos1 (SOS Ras/Rac guanine nucleotide exchange factor 1)
- Sos2 (SOS Ras/Rho guanine nucleotide exchange factor 2)

Genes annotated directly: acts upstream of or within, ISO (18):
- Bak1 (BCL2-antagonist/killer 1)
- Bax (BCL2 associated X, apoptosis regulator)
- Bbip1 (BBSome interacting protein 1)
- Bbs4 (Bardet-Biedl syndrome 4)
- Bcl2 (BCL2, apoptosis regulator)
- Bcl2l11 (Bcl2-like 11)
- Casp3 (caspase 3)
- Foxp3 (forkhead box P3)
- Ikbkb (inhibitor of nuclear factor kappa B kinase subunit beta)
- Ikbkg (inhibitor of nuclear factor kappa B kinase regulatory subunit gamma)
- Pik3cd (phosphatidylinositol-4,5-bisphosphate 3-kinase, catalytic subunit delta)
- Pirb (paired Ig-like receptor B)
- Pkn1 (protein kinase N1)
- Ppp2r3c (protein phosphatase 2, regulatory subunit B'', gamma)
- Spns2 (SPNS lysolipid transporter 2, sphingosine-1-phosphate)
- Tnfrsf13b (TNF receptor superfamily member 13B)
- Tnfrsf13c (TNF receptor superfamily member 13C)
- Tnfsf13b (TNF superfamily member 13b)

Genes annotated directly: involved in, ISO (5):
Ahr, Dock10, Dock11, Nckap1l, Traf3ip2

Further genes annotated to more specific terms (5):
Abl1 Enpp1 Hif1a Sh2b2 Tnfaip3
